Relations of Homo sapiens CLTA in curated interaction databases, through Pathway Commons

CLTA interacts with AAK1 (BioGRID) [PMID 34079125]; ACTB (IntAct/BioGRID) [PMID 26496610]; ACTR2 (IntAct/BioGRID) [PMID 26496610]; ADRA1A (IntAct) [PMID 23460120]; ADRB2 (BioGRID) [PMID 28388416]; AFTPH (BioGRID) [PMID 34079125, 35271311]; AGFG1 (BioGRID) [PMID 34079125]; AHCY (IntAct) [PMID 28877994]; AHNAK2 (BioGRID) [PMID 34079125]; ALDH18A1 (BioGRID) [PMID 35271311]; ALDH1A2 (BioGRID) [PMID 34079125]; ALMS1 (BioGRID) [PMID 34079125]; ANKHD1 (BioGRID) [PMID 34079125]; ANLN (IntAct/BioGRID) [PMID 26496610]; AP1AR (BioGRID) [PMID 35271311]; AP1B1 (BioGRID) [PMID 34079125, 35271311]; AP1G1 (BioGRID) [PMID 35271311]; AP1M1 (BioGRID) [PMID 35271311]; AP1S1 (BioGRID) [PMID 35271311]; AP1S2 (IntAct/BioGRID) [PMID 26496610]; AP2A1 (BioGRID) [PMID 34079125, 35271311]; AP2A2 (BioGRID) [PMID 34079125, 35271311]; AP2B1 (BioGRID) [PMID 34079125, 35271311]; AP2M1 (BioGRID) [PMID 35271311]; AP2S1 (BioGRID) [PMID 35271311].
CLTA interacts with AP3B1 (BioGRID) [PMID 34079125]; AP3D1 (BioGRID) [PMID 34079125]; AP4E1 (BioGRID) [PMID 34079125]; APPL1 (IntAct/BioGRID) [PMID 27173435]; ARFRP1 (BioGRID) [PMID 35271311]; ARHGAP18 (BioGRID) [PMID 35271311]; ARHGEF19 (BioGRID) [PMID 32203420]; ARHGEF4 (BioGRID) [PMID 32203420]; ARIH2 (BioGRID) [PMID 31253590]; ARRB1 (IntAct/BioGRID) [PMID 17620599]; ARRB2 (IntAct/BioGRID) [PMID 17620599]; ARX (IntAct/BioGRID) [PMID 26496610]; ATG16L1 (BioGRID) [PMID 30196744]; ATP6AP2 (IntAct/BioGRID) [PMID 26496610]; BAG2 (BioGRID) [PMID 35271311]; BAG3 (BioGRID) [PMID 34079125]; BAP1 (BioGRID) [PMID 35446349]; BCR (BioGRID) [PMID 34079125]; BIRC3 (BioGRID) [PMID 30948266]; BMP2K (BioGRID) [PMID 34079125, 35271311]; BTBD3 (BioGRID) [PMID 35271311]; BTBD6 (BioGRID) [PMID 35271311]; BTF3 (BioGRID) [PMID 33644029]; C10orf88 (BioGRID) [PMID 34079125, 35271311]; C1orf198 (BioGRID) [PMID 34079125].
CLTA interacts with C1orf226 (BioGRID) [PMID 34079125]; C9orf72 (IntAct) [PMID 29950492]; CALY (IntAct) [PMID 16595675]; CANX (IntAct/BioGRID) [PMID 29568061]; CAPZA1 (BioGRID) [PMID 34079125]; CAPZA2 (IntAct/BioGRID) [PMID 26496610]; CAPZB (BioGRID) [PMID 35271311]; CASP6 (IntAct) [PMID 32814053]; CBL (BioGRID) [PMID 34079125]; CC2D1A (BioGRID) [PMID 34079125]; CCDC91 (BioGRID) [PMID 34079125]; CCNF (BioGRID) [PMID 36114006]; CD2AP (BioGRID) [PMID 35271311]; CDK2 (IntAct/BioGRID) [PMID 26496610]; CENPJ (BioGRID) [PMID 35271311]; CEP192 (BioGRID) [PMID 34079125]; CFAP97 (IntAct/BioGRID) [PMID 26496610]; CFTR (IntAct/BioGRID) [PMID 17110338, 36012204]; CHMP2A (BioGRID) [PMID 35271311]; CHMP2B (BioGRID) [PMID 35271311]; CHMP4B (BioGRID) [PMID 35271311]; CHMP4C (BioGRID) [PMID 31586073]; CHMP5 (BioGRID) [PMID 35271311]; CIT (BioGRID) [PMID 31586073]; CKAP5 (IntAct) [PMID 21297582].
CLTA interacts with CKMT2 (BioGRID) [PMID 35271311]; CLEC4D (BioGRID) [PMID 34709727]; CLEC4E (BioGRID) [PMID 34709727]; CLINT1 (BioGRID) [PMID 34079125, 35271311]; CLSTN1 (IntAct) [PMID 32814053]; CLTB (IntAct/BioGRID) [PMID 26496610, 27173435, 35271311]; CLTC (IntAct/BioGRID/HPRD) [PMID 12426379, 21297582, 26344197, 26496610, 30021884, 31672988 and 3 more]; CLTCL1 (IntAct/BioGRID) [PMID 21297582, 26344197, 34079125, 35271311]; COPS5 (IntAct/BioGRID) [PMID 21145461]; COQ8A (IntAct) [PMID 32814053]; CPSF7 (BioGRID) [PMID 35271311]; CTNNB1 (IntAct/BioGRID) [PMID 20195357, 27684187]; CTTN (IntAct) [PMID 28877994]; CUL3 (IntAct/BioGRID) [PMID 21145461]; DAB2 (BioGRID) [PMID 31672988, 34079125]; DBN1 (IntAct/BioGRID) [PMID 26496610]; DCAF1 (BioGRID) [PMID 35271311]; DCP1A (BioGRID) [PMID 34079125, 35271311]; DCP1B (BioGRID) [PMID 34079125, 35271311]; DCP2 (BioGRID) [PMID 35271311]; DCPS (BioGRID) [PMID 29478914]; DDX6 (BioGRID) [PMID 35271311]; DENND1A (BioGRID) [PMID 34079125]; DNAJA1 (BioGRID) [PMID 33957083]; DNAJA2 (BioGRID) [PMID 33957083].
CLTA interacts with DNAJB5 (BioGRID) [PMID 33957083]; DNAJB6 (BioGRID) [PMID 33957083]; DNAJC5 (BioGRID) [PMID 33957083]; DNAJC6 (BioGRID) [PMID 33957083, 35271311]; DNAJC7 (IntAct/BioGRID) [PMID 26496610, 33957083]; DNMBP (BioGRID) [PMID 34079125]; DNTTIP2 (BioGRID) [PMID 35271311]; DOCK8 (BioGRID) [PMID 32203420]; DPF2 (BioGRID) [PMID 28533407]; DPP4 (BioGRID) [PMID 34709727]; DUX4 (IntAct/BioGRID) [PMID 26816005]; DYRK1A (BioGRID) [PMID 35271311]; EDC3 (BioGRID) [PMID 35271311]; EDC4 (BioGRID) [PMID 35271311]; EEA1 (BioGRID) [PMID 33961781]; EGFR (IntAct/BioGRID/HPRD) [PMID 16799092]; EIF3CL (IntAct/BioGRID) [PMID 27173435]; ENPP4 (BioGRID) [PMID 35271311]; ENSA (BioGRID) [PMID 34079125]; EPN1 (BioGRID) [PMID 34079125, 35271311]; EPN2 (BioGRID) [PMID 34079125, 35271311]; EPS15 (BioGRID) [PMID 34079125, 35271311]; EPS15L1 (BioGRID) [PMID 34079125]; ERP44 (BioGRID) [PMID 35271311]; ESR2 (BioGRID) [PMID 29509190].
CLTA interacts with EZH2 (BioGRID) [PMID 36517590]; FBXW7 (BioGRID) [PMID 33658012]; FCHO2 (BioGRID) [PMID 34079125]; FKBP15 (BioGRID) [PMID 34079125]; FLACC1 (IntAct/BioGRID) [PMID 30021884]; FLNA (IntAct/BioGRID) [PMID 26496610]; FMR1 (BioGRID) [PMID 35271311]; FN1 (BioGRID) [PMID 19738201]; FN3KRP (BioGRID) [PMID 35271311]; FXR1 (BioGRID) [PMID 35271311]; GAK (IntAct/BioGRID) [PMID 26496610, 34079125, 35271311]; GET3 (BioGRID) [PMID 35271311]; GGA1 (BioGRID) [PMID 34079125]; GGA2 (BioGRID) [PMID 34079125]; GGA3 (BioGRID) [PMID 34079125]; GRIPAP1 (BioGRID) [PMID 34079125]; GTSE1 (IntAct/BioGRID) [PMID 26496610, 35271311]; HDAC6 (BioGRID) [PMID 35676659]; HDLBP (BioGRID) [PMID 36244648]; HEATR5B (BioGRID) [PMID 34079125, 35271311]; HERC2 (BioGRID) [PMID 29511261]; HGS (BioGRID) [PMID 34079125]; HIP1 (IntAct/BioGRID/HPRD) [PMID 11889126, 32814053, 34079125, 35271311]; HIP1R (BioGRID) [PMID 31672988, 34079125, 35271311]; HNF4A (BIND) [PMID 14988562].
CLTA interacts with HNRNPA2B1 (BioGRID) [PMID 35271311]; HNRNPL (BioGRID) [PMID 35271311]; HSP90AB3P (BioGRID) [PMID 35271311]; HSPA1A (BioGRID) [PMID 32687490, 33957083, 35271311]; HSPA1B (BioGRID) [PMID 32687490, 33957083, 35271311]; HSPA1L (BioGRID) [PMID 33957083, 35271311]; HSPA2 (BioGRID) [PMID 33957083]; HSPA4 (BioGRID) [PMID 35271311]; HSPA6 (BioGRID) [PMID 33957083]; HSPA7 (BioGRID) [PMID 32687490, 33957083, 35271311]; HSPA8 (IntAct/BioGRID/HPRD) [PMID 1975516, 27684187, 29568061, 32687490, 35271311]; HSPA9 (BioGRID) [PMID 35271311]; HSPH1 (BioGRID) [PMID 35271311]; HTT (BioGRID) [PMID 35831314]; IFITM1 (BioGRID) [PMID 34709727]; IFITM3 (BioGRID) [PMID 34709727]; IGF2BP1 (BioGRID) [PMID 35271311]; IGF2BP2 (BioGRID) [PMID 35271311]; IGF2BP3 (BioGRID) [PMID 35271311]; IGF2R (BioGRID) [PMID 34079125, 35271311]; IQGAP1 (IntAct/BioGRID) [PMID 26496610]; IST1 (BioGRID) [PMID 35271311]; ITFG1 (BioGRID) [PMID 25437307]; ITGA4 (BioGRID) [PMID 22623428]; ITSN1 (IntAct/BioGRID) [PMID 32203420, 34079125].
CLTA interacts with ITSN2 (BioGRID) [PMID 34079125]; KIAA1671 (BioGRID) [PMID 34079125]; KIDINS220 (BioGRID) [PMID 35271311]; KIF14 (BioGRID) [PMID 31586073]; KIF15 (BioGRID) [PMID 34079125]; KLHL20 (BioGRID) [PMID 35271311]; L1TD1 (IntAct) [PMID 25702638]; LAMP2 (IntAct) [PMID 32814053]; LIMA1 (IntAct/BioGRID) [PMID 26496610]; LONP1 (BioGRID) [PMID 34079125]; LSM1 (BioGRID) [PMID 35271311]; LSM14A (BioGRID) [PMID 35271311]; LSM2 (BioGRID) [PMID 35271311]; LSM4 (BioGRID) [PMID 35271311]; LSM5 (BioGRID) [PMID 35271311]; LSM6 (BioGRID) [PMID 35271311]; LSM7 (BioGRID) [PMID 35271311]; MAB21L2 (IntAct/BioGRID) [PMID 30833792]; MAD2L2 (BioGRID) [PMID 21152103, 22660985]; MAP1LC3A (IntAct/BioGRID) [PMID 20562859]; MAP1LC3B (IntAct/BioGRID) [PMID 21900206]; MAP3K21 (BioGRID) [PMID 35271311]; MAP7D2 (BioGRID) [PMID 35271311]; MAPRE1 (IntAct/BioGRID) [PMID 26496610]; MAPT (IntAct) [PMID 26269332].
CLTA interacts with MARF1 (BioGRID) [PMID 35271311]; MAST4 (BioGRID) [PMID 34079125]; MEPCE (BioGRID) [PMID 29845934]; MIA3 (BioGRID) [PMID 34079125]; MICB (IntAct/BioGRID) [PMID 30833792]; MIDEAS (IntAct/BioGRID) [PMID 26496610]; MITD1 (BioGRID) [PMID 35271311]; MOB3C (BioGRID) [PMID 37536630]; MOV10 (BioGRID) [PMID 35271311]; MRTFB (BioGRID) [PMID 35271311]; MYB (IntAct) [PMID 18548008]; MYBL2 (BioGRID) [PMID 18548008]; MYC (BioGRID) [PMID 35013218]; MYCN (BioGRID) [PMID 35013218]; MYH9 (IntAct/BioGRID) [PMID 26496610]; MYO18A (IntAct/BioGRID) [PMID 26496610]; MYO19 (IntAct/BioGRID) [PMID 26496610]; MYO6 (BioGRID) [PMID 31672988]; NANP (BioGRID) [PMID 34079125]; NAPA (IntAct) [PMID 28877994]; NAPG (IntAct) [PMID 28877994]; NBEA (BioGRID) [PMID 34079125]; NBR1 (BioGRID) [PMID 35271311]; NEDD1 (BioGRID) [PMID 34079125]; NES (IntAct/BioGRID) [PMID 26496610].
CLTA interacts with NOD2 (IntAct/BioGRID) [PMID 30833792]; NONO (BioGRID) [PMID 35271311]; NOS1AP (BioGRID) [PMID 34079125]; NPC1 (BioGRID) [PMID 33144569]; NR3C1 (BioGRID) [PMID 31182584]; NSA2 (HPRD) [PMID 11889126]; NSDHL (BioGRID) [PMID 35271311]; NTRK1 (BioGRID) [PMID 25921289]; NUMB (BioGRID) [PMID 34079125, 35271311]; NUMBL (BioGRID) [PMID 34079125]; NUP133 (BioGRID) [PMID 35271311]; NUP88 (BioGRID) [PMID 34079125]; OBSL1 (BioGRID) [PMID 24711643]; OCRL (IntAct/BioGRID) [PMID 25107275, 27173435, 34079125]; PALM2AKAP2 (BioGRID) [PMID 34079125]; PAN2 (BioGRID) [PMID 23398456]; PARL (IntAct/BioGRID) [PMID 31617661]; PATL1 (BioGRID) [PMID 34079125, 35271311]; PDLIM7 (IntAct/BioGRID) [PMID 26496610]; PHGDH (IntAct) [PMID 28877994]; PIAS1 (BioGRID) [PMID 34537242]; PICALM (IntAct/BioGRID) [PMID 26496610, 34079125, 35271311]; PIK3C2A (BioGRID) [PMID 26344197, 34079125, 35271311]; PIK3R1 (BioGRID) [PMID 32203420]; PLEKHA4 (BioGRID) [PMID 31091453].
CLTA interacts with PLEKHA7 (IntAct) [PMID 28877994]; PNRC1 (BioGRID) [PMID 35271311]; POLR1A (IntAct/BioGRID) [PMID 30021884]; PPP1CB (IntAct/BioGRID) [PMID 26496610]; PRKN (BioGRID) [PMID 35256949, 35987950]; PRPF40A (IntAct) [PMID 32814053]; PSAT1 (BioGRID) [PMID 35271311]; PSMD1 (BioGRID) [PMID 34079125]; PTPN23 (IntAct/BioGRID) [PMID 27880917, 34079125, 34761192]; PYCR2 (BioGRID) [PMID 35271311]; RAB4A (BioGRID) [PMID 35271311]; RABEP1 (BioGRID) [PMID 34079125]; RABGAP1L (BioGRID) [PMID 34079125]; RABL6 (BioGRID) [PMID 34079125]; RAF1 (BioGRID) [PMID 36244648]; RBM8A (BioGRID) [PMID 26344197]; REPS1 (BioGRID) [PMID 35271311]; RETREG2 (BioGRID) [PMID 35271311]; RGS2 (IntAct/BioGRID) [PMID 21988832]; RIPK2 (BioGRID) [PMID 34079125]; RNF8 (BioGRID) [PMID 35831895]; RPL14 (BioGRID) [PMID 35271311]; RPL36 (BioGRID) [PMID 35271311]; RPL7A (BioGRID) [PMID 35271311]; RPN1 (IntAct) [PMID 28877994].
CLTA interacts with RPRD1B (IntAct) [PMID 28877994]; RPS14 (BioGRID) [PMID 35271311]; RPS26 (BioGRID) [PMID 35271311]; RPS27 (BioGRID) [PMID 35271311]; RPS27A (BioGRID) [PMID 35271311]; RPS3 (BioGRID) [PMID 35271311]; RPSA (IntAct/BioGRID) [PMID 28877994, 35271311]; RRBP1 (IntAct) [PMID 28877994]; RSPRY1 (IntAct) [PMID 28877994]; RXRB (IntAct) [PMID 20195357]; SAFB (IntAct) [PMID 28877994]; SART3 (BioGRID) [PMID 35271311]; SCYL2 (BioGRID) [PMID 34079125, 35271311]; SDC4 (IntAct) [PMID 28877994]; SEC13 (IntAct/BioGRID) [PMID 28877994, 35271311]; SEC16A (IntAct/BioGRID) [PMID 26496610, 34079125, 35271311]; SEC23A (IntAct/BioGRID) [PMID 28877994, 35271311]; SEC23B (IntAct/BioGRID) [PMID 28877994, 35271311]; SEC24B (BioGRID) [PMID 35271311]; SEC24C (IntAct) [PMID 28877994]; SEH1L (IntAct) [PMID 28877994]; SEMA7A (IntAct) [PMID 28877994]; SEPHS1 (IntAct) [PMID 28877994]; SEPTIN2 (IntAct) [PMID 28877994]; SEPTIN7 (IntAct) [PMID 28877994].
CLTA interacts with SERPINH1 (IntAct) [PMID 28877994]; SET (IntAct) [PMID 28877994]; SETD1A (IntAct) [PMID 28877994]; SF1 (IntAct) [PMID 28877994]; SFPQ (IntAct) [PMID 28877994]; SGF29 (IntAct) [PMID 28877994]; SGTA (IntAct) [PMID 28877994]; SH3D19 (BioGRID) [PMID 34079125, 35271311]; SH3GL1 (IntAct) [PMID 28877994]; SH3GLB1 (IntAct) [PMID 32814053]; SH3KBP1 (IntAct) [PMID 28877994]; SHANK3 (IntAct/BioGRID) [PMID 21653829]; SHKBP1 (IntAct) [PMID 28877994]; SIPA1L3 (IntAct/BioGRID) [PMID 28877994, 34079125]; SLBP (IntAct) [PMID 28877994]; SMAD2 (IntAct) [PMID 20195357]; SMAP1 (BioGRID) [PMID 34079125]; SMAP2 (BioGRID) [PMID 34079125]; SMARCB1 (IntAct) [PMID 30108113]; SMN1 (IntAct) [PMID 28877994]; SMN2 (IntAct) [PMID 28877994]; SMTN (IntAct) [PMID 28877994]; SNRNP70 (IntAct) [PMID 28877994]; SNW1 (IntAct) [PMID 28877994]; SNX9 (IntAct) [PMID 28877994].
CLTA interacts with SORBS1 (IntAct) [PMID 28877994]; SORBS2 (IntAct) [PMID 28877994]; SORT1 (BioGRID) [PMID 35271311]; SPAST (BioGRID) [PMID 35271311]; SPINT1 (IntAct) [PMID 28877994]; SPTAN1 (IntAct) [PMID 28877994]; SPTBN1 (IntAct) [PMID 28877994]; SQSTM1 (IntAct) [PMID 28877994]; SRC (IntAct) [PMID 28877994]; SRRM2 (IntAct) [PMID 28877994]; SRRT (IntAct) [PMID 28877994]; SSR1 (IntAct) [PMID 28877994]; STAMBP (IntAct/BioGRID) [PMID 19615732]; STAU1 (BioGRID) [PMID 35271311]; STK38L (IntAct) [PMID 30108113]; STOML2 (IntAct) [PMID 28877994]; STON2 (IntAct/BioGRID) [PMID 28877994, 34079125]; STX10 (BioGRID) [PMID 35271311]; STX12 (BioGRID) [PMID 35271311]; STX8 (BioGRID) [PMID 35271311]; SYNJ1 (BioGRID) [PMID 12057195, 34079125]; SYNJ2 (BioGRID) [PMID 34079125]; SYNPO (IntAct/BioGRID) [PMID 26496610]; SYNRG (BioGRID) [PMID 34079125]; TAB2 (BioGRID) [PMID 34079125].
CLTA interacts with TACC3 (IntAct) [PMID 21297582]; TAX1BP1 (BioGRID) [PMID 33545068]; TCF7L2 (IntAct/BioGRID) [PMID 30833792]; TCP11L2 (BioGRID) [PMID 35271311]; TES (BioGRID) [PMID 28378594, 34079125]; TET2 (BioGRID) [PMID 29735542]; TFG (IntAct/BioGRID) [PMID 26496610]; TFRC (BioGRID) [PMID 35271311]; THOC7 (BioGRID) [PMID 35271311]; TMED5 (BioGRID) [PMID 35271311]; TMEM192 (BioGRID) [PMID 33545068]; TMEM38B (BioGRID) [PMID 35271311]; TMEM43 (BioGRID) [PMID 35271311]; TMPRSS11B (BioGRID) [PMID 34709727]; TMPRSS2 (BioGRID) [PMID 34709727]; TNK2 (BioGRID) [PMID 19144635]; TNRC6A (BioGRID) [PMID 34079125]; TNRC6B (BioGRID) [PMID 34079125]; TNRC6C (BioGRID) [PMID 34079125]; TOLLIP (BioGRID) [PMID 33545068, 35271311]; TOMM70 (IntAct) [PMID 36217030]; TOP3B (BioGRID) [PMID 34709727]; TP53 (BioGRID) [PMID 25144556]; TRIM25 (BioGRID) [PMID 29117863]; TRIM29 (IntAct/BioGRID) [PMID 26496610].
CLTA interacts with TRIM67 (BioGRID) [PMID 36215168]; TTK (BioGRID) [PMID 34079125]; TWNK (IntAct/BioGRID) [PMID 26496610]; TXNL1 (BioGRID) [PMID 34079125]; UBC (IntAct) [PMID 26496610]; UBE3A (BioGRID) [PMID 29511261]; ULK3 (IntAct/BioGRID) [PMID 30021884]; UPF1 (BioGRID) [PMID 35271311]; USO1 (BioGRID) [PMID 34079125]; VAMP3 (BioGRID) [PMID 35271311]; VAMP4 (BioGRID) [PMID 35271311]; VCAM1 (IntAct/BioGRID) [PMID 19738201, 22623428]; VCL (BioGRID) [PMID 34079125, 35271311]; VCP (BioGRID) [PMID 8413590]; VPS33A (BioGRID) [PMID 35831314]; VTA1 (BioGRID) [PMID 35271311]; WASHC2C (BioGRID) [PMID 34079125]; WDR45 (BioGRID) [PMID 34079125]; WNK1 (BioGRID) [PMID 34079125]; WNK2 (BioGRID) [PMID 34079125]; WNK3 (BioGRID) [PMID 34079125]; XRN1 (BioGRID) [PMID 35271311]; YBX1 (BioGRID) [PMID 35271311]; YKT6 (BioGRID) [PMID 34079125]; YTHDC2 (BioGRID) [PMID 35271311].
CLTA interacts with ZFYVE16 (BioGRID) [PMID 34079125]; ZNF692 (BioGRID) [PMID 35271311]; ZRANB1 (BioGRID) [PMID 35944360].